Organism: Homo sapiens
Source: Harmonizome dataset DepMap CRISPR Gene Dependency
Set type: cell line
Association: gene-cell line associations by sensitivity of cell line to gene knockdown
Measurement: relative cell proliferation

Genes (412):
MAGEA11, PRSS48, SLC1A7, VCAM1, FETUB, PNOC, WDR53, HSD11B2, CST2, BEX5, TTLL7, CYB5R5, RPA4, TFAP2B, OPN4, PHOX2A, GRIN2D, ISL1, SLC71A1, GRK5, SLC38A12, TAF7L, LAPTM4B, HEXIM2, FKRP,
ARID1B, ATE1, CEP68, GLIS1, ATG4B, WNK4, PTX4, GNAT2, HACE1, RIMKLA, SSTR2, SOHLH1, PGM1, PTGFRN, HSD17B11, SPPL2C, SLC5A9, KCTD21, LMAN1L, SLC44A1, MEOX1, EMID1, TXK, DEPDC1, TBX4,
TMEM61, SLC35A1, HSPB9, KCNE5, STX6, SGIP1, SNX8, PCTP, DUSP3, LANCL1, BEND5, TMEM91, SLC25A20, ST6GALNAC1, ASIC5, C1QTNF1, SYAP1, HFM1, ISOC1, SYNGR1, LURAP1, PLLP, MYCN, PRX, IQCH,
C8A, PALMD, GBP1, HPDL, FBXL7, CYB5R2, AP1S3, CD101, GRIA1, TTC38, LEPROT, ATPAF1, UMODL1, TIE1, ZNF449, FBXL16, GPX7, NID1, CEP120, CNTROB, CFAP97D1, PTPN21, NOCT, LZTS3, CHST5,
LEPR, ZNF695, ZIM2, VGLL4, ARSA, NT5C, ZYG11B, TMEM86A, PLN, DHRS4, FOXD3, TMEM214, APOL2, ATG4A, RP1L1, DYNLT5, GP6, ZC3H14, HELT, P3H4, TMEM215, LRRC41, RGS2, STAR, ELAVL4,
RAB8B, EEF1AKMT4, CD27, PLA2G6, PRR5L, GYPC, C1orf87, SYT8, GTSE1, DCAKD, SPICE1, PAK3, GBP3, MFSD11, SSX2IP, PRLH, S100A2, GFRA1, ASIC4, CXCL14, DIPK1A, PTOV1, GJD2, OR4D1, RAB4A,
TMEM9B, MPG, C16orf89, ACADM, DCTPP1, ZNF524, MYL7, SMPD1, KCND3, OR52H1, CDC14A, TMED5, MSI2, SLC25A10, C2CD4D, PLPPR5, CRYGC, BAZ1A, PNRC1, PCSK9, FMNL1, ZFPM1, SECISBP2L, OR4N5, FAM24A,
CER1, PACSIN3, DISC1, ATG4C, PLAC8, DPP9, SLC12A1, DENND2C, SGPL1, FYTTD1, FBXL17, NECTIN4, FBXL12, SSPN, TLN2, PPM1K, ZNF500, RRAD, BSND, RFX1, TUBG2, LIN28B, SHFL, TREX2, STOX1,
RPGRIP1, SCNN1G, ACSS1, ACSM6, MPZ, PRRX1, BMAL1, HOXA5, XRCC4, CNN3, SLC12A6, SIGLEC12, ATP2B3, BRD1, MTRES1, C18orf32, SYT13, WSB2, KRTAP5-9, ADGRG6, KRT9, STARD8, SLC38A10, NPB, ZFAND3,
TK1, FPGT, SMG9, RIMKLB, PIR, FCRLB, MAPK3, F3, RHOH, CD82, LDB1, SLC35A3, SLC4A1, FRG1, CLK2, THBD, PCM1, MEMO1, TRIM46, FOXO3, HROB, NLRP13, STBD1, CPA1, ATP5MC1,
POU2F1, PCDHGA8, PCNT, METTL15, UNC5CL, NEUROG3, SPART, TULP1, SIGLEC1, SALL4, JSRP1, GPBAR1, CHCHD7, CYP4X1, RHBDF1, UBL4B, MTHFD1L, KCNK10, RND2, RPL22L1, FEZ1, SLC25A17, ZNF444, LAMB3, MAS1,
AP3S1, RGS5, MTX3, PRRG2, EML6, CIMAP3, LIPI, AVP, IFFO1, TGFBR1, SBK2, SP140, KCNS3, VAT1, RPE65, LEP, TLX2, DCP1B, ST6GALNAC3, IL4I1, DCAF6, CZIB, AIF1L, DMRTA2, PSRC1,
TBC1D22A, KCNA10, RASGRP1, CHKB, BLZF1, IRS2, SPACA4, CELF6, CCDC171, SHPRH, SAP30, CUZD1, TRIM2, CCDC92, CATSPER1, GABRE, POGZ, PSG4, DUSP28, ANKRD33B, OAF, PLA2R1, NONO, ARL4D, MXRA7,
RAB40C, BCL2L14, WHAMM, GNA15, ZNF763, LHFPL6, CENPU, DGAT2, ACVR2B, GNAI2, HMGN1, MDP1, FAM151A, SCAND1, PSMD9, LIN54, BMF, RALGDS, NUDT12, KLK4, TYRO3, STK32B, ZNF786, ADD3, PLG,
PAX2, TMIGD3, ANKRD22, RASSF4, SLC23A2, CPB2, CFAP57, PRICKLE1, EIF5A2, PPM1D, EBF3, FBXL19, VPS37B, G6PC1, CLDN11, SAV1, SPSB3, TP53I11, PSKH2, PSMD5, TMEM230, AGBL5, ZMYND15, C6orf15, PDE5A,
BTBD8, PHF2, CEP170, IPO5, ZNF750, PRM2, OR4E2, TTC22, ZNF619, ADCY3, OR10T2, CDH26, PTGS2, OXLD1, RHOF, MYEOV, ATXN2, ARHGEF33, MAP1LC3A, SCPEP1, NCR3LG1, AOC2, CLMB, MINDY1, CAST,
CACNA1H, SYPL2, BCAP31, C3orf80, RASL11A, C18orf54, NIPSNAP1, RAVER2, CLEC2A, SIGLEC8, HSPB2, SERPINA4

Set: COGN278
Neuroblastoma cell line (Cancer Dependency Map)
Link: https://depmap.org/portal/cell_line/ACH-001301
